Accupril
Homo sapiens, DSigDB

Evidence: approved drug, ChEMBL activity

Targets (1):
- GMNN (geminin DNA replication inhibitor): Potency 115.8 nM
